Gene set: Congenital thrombotic thrombocytopenic purpura ORPHA:93583
Species: Homo sapiens
Database: Enrichr library Orphanet Augmented 2021
Set type: genes associated with a disease
Resource: http://www.orphadata.org/

Genes (101):
- ABCA2 (ATP binding cassette subfamily A member 2)
- AC138969
- ACAP3 (ArfGAP with coiled-coil, ankyrin repeat and PH domains 3)
- ADAM11 (ADAM metallopeptidase domain 11)
- ADAMTS13 (ADAM metallopeptidase with thrombospondin type 1 motif 13)
- ADGRB2 (adhesion G protein-coupled receptor B2)
- AGRN (agrin)
- AJM1 (apical junction component 1 homolog)
- ANKRD13B (ankyrin repeat domain 13B)
- ANKRD24 (ankyrin repeat domain 24)
- ANO8 (anoctamin 8)
- ARFGAP1 (ARF GTPase activating protein 1)
- ARHGAP33 (Rho GTPase activating protein 33)
- ARHGAP39 (Rho GTPase activating protein 39)
- ARVCF (ARVCF delta catenin family member)
- ASIC3 (acid sensing ion channel subunit 3)
- ATN1 (atrophin 1)
- BTBD2 (BTB domain containing 2)
- CASKIN2 (CASK interacting protein 2)
- CCDC106 (coiled-coil domain containing 106)
- CEP170B (centrosomal protein 170B)
- CLUH (CLUH binding protein of NUMT mRNA)
- CNOT12 (CCR4-NOT transcription complex subunit 12)
- COL11A2 (collagen type XI alpha 2 chain)
- CSNK1E (casein kinase 1 epsilon)
- CUL7 (cullin 7)
- DMPK (DM1 protein kinase)
- DVL1 (dishevelled segment polarity protein 1)
- FASN (fatty acid synthase)
- GGT7 (gamma-glutamyltransferase 7)
- GPSM1 (G protein signaling modulator 1)
- GPT (glutamic--pyruvic transaminase)
- HCN3 (hyperpolarization activated cyclic nucleotide gated potassium channel 3)
- IFT140 (intraflagellar transport 140)
- INPP5E (inositol polyphosphate-5-phosphatase E)
- INTS1 (integrator complex subunit 1)
- KAT2A (lysine acetyltransferase 2A)
- KIFC2 (kinesin family member C2)
- KLC2 (kinesin light chain 2)
- LRRC75B (leucine rich repeat containing 75B)
- LSS (lanosterol synthase)
- MAMDC4 (MAM domain containing 4)
- MAP3K10 (mitogen-activated protein kinase kinase kinase 10)
- MAPK8IP1 (mitogen-activated protein kinase 8 interacting protein 1)
- MAST2 (microtubule associated serine/threonine kinase 2)
- MATCAP1 (microtubule associated tyrosine carboxypeptidase 1)
- MEGF8 (multiple EGF like domains 8)
- MST1 (macrophage stimulating 1)
- MST1P2 (macrophage stimulating 1 pseudogene 2)
- MTA1 (metastasis associated 1)
- MTSS2 (MTSS I-BAR domain containing 2)
- MUM1
- NECAB3 (N-terminal EF-hand calcium binding protein 3)
- NEURL4 (neuralized E3 ubiquitin protein ligase 4)
- NISCH (nischarin)
- NLGN2 (neuroligin 2)
- NSMF (NMDA receptor synaptonuclear signaling and neuronal migration factor)
- OGDHL (oxoglutarate dehydrogenase L)
- PACS2 (phosphofurin acidic cluster sorting protein 2)
- PCBP4 (poly(rC) binding protein 4)
- PCSK4 (proprotein convertase subtilisin/kexin type 4)
- PKD1 (polycystin 1, transient receptor potential channel interacting)
- PKD1P1 (polycystin 1, transient receptor potential channel interacting pseudogene 1)
- PLXNB1 (plexin B1)
- POMGNT1 (protein O-linked mannose N-acetylglucosaminyltransferase 1 (beta 1,2-))
- PPFIA3 (PPFI scaffold protein A3)
- PPP1R16A (protein phosphatase 1 regulatory subunit 16A)
- PRPF40B (pre-mRNA processing factor 40B)
- PRRC2B (proline rich coiled-coil 2B)
- PTOV1 (PTOV1 extended AT-hook containing adaptor protein)
- RAB11FIP3 (RAB11 family interacting protein 3)
- RHBDL1 (rhomboid like 1)
- RUSF1 (RUS family member 1)
- SCNN1D (sodium channel epithelial 1 subunit delta)
- SCRIB (scribble planar cell polarity protein)
- SEMA4G (semaphorin 4G)
- SEMA6C (semaphorin 6C)
- SGSM2 (small G protein signaling modulator 2)
- SH2B1 (SH2B adaptor protein 1)
- SHC2 (SHC adaptor protein 2)
- SIX5 (SIX homeobox 5)
- SLC16A8 (solute carrier family 16 member 8)
- SLC9A3 (solute carrier family 9 member A3)
- SPPL2B (signal peptide peptidase like 2B)
- STK36 (serine/threonine kinase 36)
- STPG3 (sperm-tail PG-rich repeat containing 3)
- TAOK2 (TAO kinase 2)
- TMEM198 (transmembrane protein 198)
- TMEM8B (transmembrane protein 8B)
- TMEM94 (transmembrane protein 94)
- TNPO2 (transportin 2)
- TSC2 (TSC complex subunit 2)
- VARS2 (valyl-tRNA synthetase 2, mitochondrial)
- VPS37D (VPS37D subunit of ESCRT-I)
- WIZ (WIZ zinc finger)
- ZC3H7B (zinc finger CCCH-type containing 7B)
- ZDHHC11 (zDHHC palmitoyltransferase 11)
- ZNF205 (zinc finger protein 205)
- ZNF358 (zinc finger protein 358)
- ZNF512B (zinc finger protein 512B)
- ZNF768 (zinc finger protein 768)
